Gene list: EIF4A2
Species: Homo sapiens
Database: Harmonizome dataset MSigDB Cancer Gene Co-expression Modules
Description: eukaryotic translation initiation factor 4A2.  (NCBI Entrez Gene Database, 1974)
Link: http://www.broadinstitute.org/gsea/msigdb/cards/MORF_EIF4A2
Set type: co-expressed gene
Association: gene-gene associations by co-expression of genes across collections of microarray samples
Measurement: gene expression by microarray or RNA-seq

Genes (137):
RPL27, SRP14, LSM14A, IK, RPS12, RPL4, EIF3H, CCNI, ZFPL1, FAU, RACK1, SARAF, ATF4, PRPF8, RPL30, HNRNPA1, EIF4G2, HNRNPK, BRD8, SUMO2, RPL34, RNF44, ZC3H15, HNRNPH3, YBX1,
RPL10A, UBE2I, FAM168B, RPL13, SNRNP200, TERF1, TERF2IP, LSM7, UBA2, TPT1, NAP1L4, EIF3D, DRG1, RPS27A, RPL9, TOP2B, CCDC28A, PUM1, SRSF11, MYL6B, RHOA, ARPC3, RNPS1, RPL24, SEPTIN7,
PTP4A2, YWHAZ, RPLP2, DNAJC8, CLCN7, DDX5, RBM5, DDX17, RPS24, PCBP2, SRSF2, DDX39A, SNRNP70, RPL7, FOXJ3, RPL31, ANAPC5, RPL18, RPL19, RPS25, SLC25A6, RPL11, RPL22, EEF2, EEF1B2,
EIF3M, RPL21, ZNF384, ARL2BP, TIAL1, DDX49, RPS3A, KHDRBS1, UBC, CALM2, IDH3B, RPS7, PPP2R5A, ILF2, TMEM123, ZBED1, BRD3, NACA, EEF1G, POLDIP3, NSA2, ACTG1, ACP1, CASC3, UBB,
RPL5, DEK, BRD2, NPM1, HNRNPD, EIF3E, RPL23, XPO1, RPL17, NONO, HNRNPC, RXRB, COX7C, MACROH2A1, SLC25A3, PGK1, EIF3F, HSP90AB1, SMARCC2, RPL6, CRLF3, RPL14, DAP3, H3-3A, OXA1L,
NAP1L1, EIF4A2, NUCLEOLIN, JUND, COX7A2L, BTF3, TLE5, UQCRH, GDI2, YWHAQ, RPS6, PUM2
